Organism: Homo sapiens
Source: miEAA, GO Annotations indirect mature

microRNAs (49):
hsa-miR-1205, hsa-miR-1253, hsa-miR-1275, hsa-miR-1286, hsa-miR-1288-3p, hsa-miR-133a-3p, hsa-miR-133b, hsa-miR-28-5p, hsa-miR-3139, hsa-miR-328-3p, hsa-miR-335-5p, hsa-miR-34a-5p, hsa-miR-4281, hsa-miR-4418, hsa-miR-4426, hsa-miR-4434, hsa-miR-4446-3p, hsa-miR-4492, hsa-miR-4498, hsa-miR-4505, hsa-miR-4516, hsa-miR-4525, hsa-miR-4647, hsa-miR-4662b, hsa-miR-4665-5p,
hsa-miR-4722-5p, hsa-miR-4723-5p, hsa-miR-4731-5p, hsa-miR-4768-3p, hsa-miR-5001-5p, hsa-miR-5010-5p, hsa-miR-509-3-5p, hsa-miR-509-5p, hsa-miR-5698, hsa-miR-5703, hsa-miR-5787, hsa-miR-6085, hsa-miR-625-5p, hsa-miR-637, hsa-miR-6814-5p, hsa-miR-6825-5p, hsa-miR-6870-5p, hsa-miR-7-5p, hsa-miR-708-5p, hsa-miR-7106-5p, hsa-miR-7111-5p, hsa-miR-762, hsa-miR-765, hsa-miR-873-5p

microRNA set: inward rectifier potassium channel complex (GO:1902937)
